microRNA set: stereocilium shaft (GO:0120043)
Species: Homo sapiens
Database: miEAA, GO Annotations indirect mature

microRNAs (19):
hsa-miR-4272, hsa-miR-3622a-5p, hsa-miR-6829-3p, hsa-miR-548an, hsa-miR-548o-3p, hsa-miR-4474-5p, hsa-miR-27b-3p, hsa-miR-210-3p, hsa-miR-1323, hsa-miR-7159-3p, hsa-miR-3613-3p, hsa-miR-4662a-5p, hsa-miR-27a-3p, hsa-miR-4482-3p, hsa-miR-124-3p, hsa-miR-6074, hsa-miR-4668-5p, hsa-miR-6791-3p, hsa-miR-449b-3p
